Set: MSpp(WBbt:0006255)
Species: Caenorhabditis elegans
Database: WormEnrichr library Anatomic Associations WormBase 2018
Set type: genes associated with an anatomical structure

Genes (24):
ceh-51 egl-18 elt-6 gsr-1 hlh-1 hlh-25 hlh-27 inx-3 med-1 mes-3 mrg-1 nhr-2 nit-1 plp-1 scc-1 sdz-1 sdz-31 sdz-33 sdz-36 sdz-38 sdz-4 sun-1 tbx-35 unc-40
